GO term: fructose 1,6-bisphosphate metabolic process
Species: Xenopus tropicalis
Database: Gene Ontology annotations
Description: The chemical reactions and pathways involving fructose 1,6-bisphosphate, also known as FBP. The D enantiomer is a metabolic intermediate in glycolysis and gluconeogenesis.
Identifier: GO:0030388
Synonyms: fructose 1,6-bisphosphate metabolism
Parent terms: is a organophosphate metabolic process; is a carbohydrate derivative metabolic process
Aspect: biological process
Evidence codes: IBA biological aspect of ancestor

Genes annotated directly: involved in, IBA (5):
aldob, pfkp, aldoc, aldoa, pfkm
